Candidemia
Homo sapiens, Enrichr library DisGeNET

Set type: genes associated with a disease
Resource: https://www.disgenet.org

Genes (23):
- TLR2 (toll like receptor 2)
- CD58 (CD58 molecule)
- CLEC7A (C-type lectin domain containing 7A)
- KPLCE (KPRP N-terminal and LCE C-terminal like protein)
- SH3BP5 (SH3 domain binding protein 5)
- TAGAP (T cell activation RhoGTPase activating protein)
- TLR4 (toll like receptor 4)
- CASP12 (caspase 12 (gene/pseudogene))
- IL10 (interleukin 10)
- ATG16L1 (autophagy related 16 like 1)
- IL12B (interleukin 12B)
- MIR211 (microRNA 211)
- DBF4 (DBF4-CDC7 kinase regulatory subunit)
- CARD9 (caspase recruitment domain family member 9)
- IRGM (immunity related GTPase M)
- MYD88 (MYD88 innate immune signal transduction adaptor)
- TIRAP (TIR domain containing adaptor protein)
- TLR1 (toll like receptor 1)
- HMX1 (H6 family homeobox 1)
- FXYD4 (FXYD domain containing ion transport regulator 4)
- PHB2 (prohibitin 2)
- MIR204 (microRNA 204)
- LCE4A (late cornified envelope 4A)
